GO term: actomyosin, myosin complex part
Species: Rattus norvegicus
Database: Gene Ontology annotations
Description: The myosin part of any complex of actin, myosin, and accessory proteins.
Identifier: GO:0042642
Parent terms: is a myosin complex; part of actomyosin
Aspect: cellular component
Evidence codes: IDA direct assay

Genes annotated directly (1):
- Myo5a (myosin VA): part of, IDA PMID:16030255
